# Beckwith-Wiedemann syndrome

Organism: Mus musculus
Source: Rat Genome Database disease ontology annotations
Evidence codes: IAGP association of genotype and phenotype; ISO sequence orthology

A syndrome characterized by overgrowth (macrosomia), an increased risk of childhood cancer and congenital malformations.

Genes annotated directly (13):
- Lmntd2 (lamin tail domain containing 2): ISO from ClinVar PMID:21910219
- Cdkn1c (cyclin dependent kinase inhibitor 1C): IAGP from MouseDO; ISO from OMIM; ISO from ClinVar PMID:10323243; 2 more
- Igf2r (insulin-like growth factor 2 receptor): ISO from ClinVar PMID:25741868
- Kcnq1ot1 (KCNQ1 overlapping transcript 1): ISO from CTD; ISO from ClinVar; ISO from OMIM
- Igf2 (insulin-like growth factor 2): ISO from CTD PMID:8252039
- Dnmt1 (DNA methyltransferase 1): ISO from ClinVar PMID:25741868
- Nsd1 (nuclear receptor-binding SET-domain protein 1): ISO from ClinVar PMID:12464997
- Sptbn1 (spectrin beta, non-erythrocytic 1): IAGP from MouseDO
- H19 (H19, imprinted maternally expressed transcript): ISO from OMIM
- Tmem80 (transmembrane protein 80): ISO from ClinVar PMID:21910219
- Krtap5-2 (keratin associated protein 5-2): ISO from ClinVar PMID:21910219
- Kcnq1 (potassium voltage-gated channel, subfamily Q, member 1): ISO from CTD; ISO from ClinVar PMID:10024302; ISO from ClinVar PMID:10704188
- Krtap5-1 (keratin associated protein 5-1): ISO from ClinVar PMID:21910219

Identifier: DOID:5572
Synonyms: AUTOSOMAL DOMINANT KCNQ1-RELATED DISEASE; BWS; EMG Syndrome; EMG Syndromes; Exomphalos-Macroglossia-Gigantism Syndrome; KCNQ1-RELATED CONDITION
Parent terms: is a chromosomal disease; is a syndrome; is a Multiple Abnormalities
